# DEFERIPRONE

Organism: Homo sapiens
Source: DGIdb

Targets (5):
- GTF2E1 (general transcription factor IIE subunit 1): TTD
- EHMT2 (euchromatic histone lysine methyltransferase 2): DTC
- KDM4E (lysine demethylase 4E): DTC
- KDM4A (lysine demethylase 4A): DTC
- BAZ2B (bromodomain adjacent to zinc finger domain 2B): DTC
